Organism: Homo sapiens
Source: Harmonizome dataset TargetScan Predicted Conserved microRNA Targets
Set type: microRNA
Association: target gene-microRNA associations predicted using conserved miRNA seed sequences
Measurement: association by computational motif search

Genes (304):
KIF1B, EGLN1, SLMAP, ABCF1, NRIP3, PLAG1, SLC25A43, PDE7B, PRSS45P, CLIP2, CEP350, SMIM17, GFRA4, PGGT1B, USP6, FBXL2, SOS2, CNR1, BCLAF1, MMGT1, SYNJ2BP, ZNF451, PARP11, UQCC1, ADIPOR2,
CSMD1, FYN, EFNB3, PLPP3, BAZ1A, TMEM151B, RPGR, HADHB, ESCO1, HEPN1, ELL2, ELAPOR1, ADGRL3, SUB1, TRHDE, MAPRE1, DOP1A, BNIP3, PPP1R12B, RGS2, SYN2, SDC2, GRM5, ASCC3, FLI1,
COL23A1, TRIP11, SLC71A1, KCNQ3, PDIA6, DLGAP2, ZNF133, POU3F2, CLMN, CKM, BDNF, QTMAN, ATP8A2, DTNA, VGLL4, STARD13, FBXO42, NR2E1, CDC42BPB, ZMYND11, TBX15, UBE3B, BCLAF3, GAS2L1, MINK1,
IRF2BP2, ATP6AP1, MTMR9, ZEB1, TRABD2B, EIF2S1, RBBP5, MAGI3, ETS2, HMGCLL1, BRK1, EPAS1, KLHL15, AKIRIN2, TSPAN13, NKD1, NBEAL2, TBX5, ELOVL1, BCL2L1, AHI1, WWC1, KBTBD3, BLOC1S5, TAF4,
MAP6, SLC31A1, B3GNT1, TMEM200B, AGFG1, ZBTB7B, LSM10, SLC30A3, MIGA1, ARL4C, DPP8, SPTLC2, ARRDC4, USP34, BAZ2B, ATF7, TMEM164, MTPN, ATP1B2, ST6GALNAC4, LYRM7, ZNF280C, USP13, MYORG, JPH4,
JOSD1, IRF1, METTL8, ARRDC3, RFX2, NFIB, FRS2, TES, STAMBP, PAK4, RASSF1, APPBP2, DENND11, OPA3, FCSK, PLEKHS1, STC1, CNKSR2, CCNG2, FOXO4, CRKL, SCN3B, SSR3, IST1, NAGA,
WDR73, TCF12, ANKFY1, ARL10, ZBTB20, DCAF11, GDI1, SPIRE2, ENAH, PPP1R12A, PIGM, BARHL1, CRACD, SHROOM3, ARFGAP2, CHPF, FADS1, LDLRAD2, SCARA5, LAPTM5, ADAM11, KCNJ10, SYNCRIP, MXRA8, ZNF324,
LZTS3, LINC02898, SUSD5, EPHA10, INHBB, STRBP, FBXL20, MICOS10, FAM117B, PMVK, PAX1, DMWD, SYN1, ACVR2B, ASIC1, DBNDD1, ARPP19, XYLT1, ZNF710, MYLK2, CPEB3, SEC16A, EGFLAM, RXRB, ERG,
SRF, SENP3, GABRB3, TTC28, CELSR2, KLF11, RETREG3, L1CAM, NICN1, RUSC2, SNX30, CPSF6, KIF13B, NAA40, GALNT7, SEC61A1, BNC2, PDP2, CTBP2, TK2, TRIM33, EBF4, SARM1, LOC100130705, AK1,
GGCX, ERC2, SIX4, IL16, TENM4, SV2B, GRM4, ZBTB41, TMEM64, KIAA1549L, TRIM28, MARCHF5, LIMD2, TCF4, PEAK1, ZNRF3, FGF9, ERLIN1, EPB41, PDSS2, CBX5, NPTXR, CD300LG, MGLL, SRGAP3,
CX3CL1, TMEM170B, GNE, KITLG, SMAD2, AFF1, KCNA1, MCFD2, GFRA1, MDGA1, LIN28A, PURB, SOCS7, SLC25A36, PEX26, NCS1, ARFGEF3, SNPH, FZD4, NECTIN4, ITGB3, FAM199X, RBMS3, PHF19, MARK2,
SFMBT2, ZCCHC14, ETNK1, FOXP2, YOD1, MICAL3, CRY2, ZKSCAN2, NPAS3, PTPRT, BMF, ABHD2, ATOH8, AKAP13, ASB1, FBXO32, IFFO2, SH3PXD2A, POU2F1, TMEM127, NOL4L, CDHR3, SMG6, CALN1, DCX,
RAB6B, ZDHHC3, RRP15, NSL1

Gene list: hsa-miR-4717-5p
Link: http://www.targetscan.org/cgi-bin/targetscan/vert_70/targetscan.cgi?mirg=hsa-miR-4717-5p
